Organism: Schizosaccharomyces pombe
Source: PomBase single-locus phenotype annotations

Genes whose perturbation gives this phenotype (3):
- orc5 (origin recognition complex subunit Orc5): orc5-H37 (amino_acid_mutation, Not assayed or wild type, Chromatin immunoprecipitation experiment) PMID:18414064
- rpb1 (DNA-directed RNA polymerase II subunit Rpb1): rpb1-CTD-S7A(r5-r29) (amino_acid_mutation, Not assayed or wild type, Chromatin immunoprecipitation experiment) PMID:30652128
- sir2 (histone deacetylase, Sirtuin family, NAD-dependent Sir2): sir2delta (deletion, Co-immunoprecipitation experiment) PMID:12867036

Phenotype: decreased protein localization to chromatin at centromere inner repeat
A cell phenotype observed in the vegetative growth phase of the life cycle in which the localization of a protein to chromatin at centromere inner repeat regions is decreased.
Identifier: FYPO:0005167
Synonyms: decreased protein localisation to chromatin at centromere inner repeat; decreased protein localization to chromatin at centromere imr; decreased protein localization to chromatin at centromere inner repeat during vegetative growth; reduced protein localization to chromatin at centromere inner repeat
Parent terms: is a decreased protein localization to chromatin during vegetative growth
